# heme binding

Organism: Pseudomonas aeruginosa PAO1
Source: Gene Ontology annotations
Aspect: molecular function
Evidence codes: IBA biological aspect of ancestor; IDA direct assay; IEA electronic annotation; IMP mutant phenotype; ISS sequence or structural similarity

Binding to a heme, a compound composed of iron complexed in a porphyrin (tetrapyrrole) ring.

Genes annotated directly (6):
- bfrB (bacterioferritin): enables, IDA PMID:20067302; IBA
- cc4 (cytochrome C4): enables, IEA; ISS PMID:7628463
- hasR (heme uptake outer membrane receptor HasR): enables, IDA PMID:10658665
- kynA (tryptophan 2,3-dioxygenase): enables, IEA; ISS; IBA
- PA4691 (sulfite oxidase subunit YedZ): enables, IBA; IEA
- PA4709 (hemin degrading factor): enables, IMP PMID:10658665

Genes annotated directly: enables, IBA (7):
cioA, PA0422, PA0918, PA2936, PA3575, PA4880, PA4883

Genes annotated directly: enables, IEA (53):
- cycB (cytochrome C5)
- ccpA
- exaA (quinoprotein ethanol dehydrogenase)
- nirB (assimilatory nitrite reductase large subunit)
- PA0541 (hypothetical protein)
- cyoB (cytochrome o ubiquinol oxidase subunit I)
- PA2077 (hypothetical protein)
- ccoO2 (cbb3-type cytochrome C oxidase subunit II)
- ccoN1 (cbb3-type cytochrome C oxidase subunit I)
- PA5491 (cytochrome)
- ccmF (cytochrome c-type biogenesis protein CcmF)
- PA2481 (hypothetical protein)
- PA4130 (sulfite/nitrite reductase)
- PA3747 (hypothetical protein)
- PA2906 (oxidoreductase)
- norC (nitric oxide reductase subunit C)
- PA1734 (hypothetical protein)
- PA4371 (hypothetical protein)
- norB (nitric oxide reductase subunit B)
- PA2482 (cytochrome C)
- napC (cytochrome C protein NapC)
- pvcD (paerucumarin biosynthesis protein PvcD)
- nirM (cytochrome C-551)
- PA3967 (hypothetical protein)
- PA4619 (cytochrome C)
- cti (cis/trans isomerase)
- ccoN2 (cbb3-type cytochrome C oxidase subunit I)
- PA2266 (cytochrome C)
- PA5248 (hypothetical protein)
- PA5328 (mono-heme cytochrome C)
- PA3679 (hypothetical protein)
- nirN (cytochrome C)
- cysI (sulfite reductase)
- snr1 (cytochrome C Snr1)
- ccoP2 (cytochrome C oxidase cbb3-type subunit CcoP)
- PA4429 (cytochrome C1)
- nirC (cytochrome c55X)
- exaB (cytochrome C550)
- PA0007 (hypothetical protein)
- ccmC (heme exporter protein CcmC)
- PA1940 (hypothetical protein)
- PA1941 (hypothetical protein)
- ccoO1 (cbb3-type cytochrome C oxidase subunit II)
- PA4133 (cbb3-type cytochrome C oxidase subunit I)
- coxB (cytochrome C oxidase subunit II)
- PA4571 (cytochrome C)
- PA1856 (cbb3-type cytochrome C oxidase subunit I)
- PA2078 (hypothetical protein)
- fhp (flavohemoprotein)
- PA1600 (cytochrome C)
- nirS (nitrite reductase)
- ccoP1 (cytochrome C oxidase cbb3-type subunit CcoP)
- coxA (cytochrome C oxidase subunit I)

Genes annotated directly: enables, IEA; IBA (8):
ccmE, katA, katB, katE, PA2475, PA2765, PA3331, sdhD

Shown not to apply (1):
- bfrA (bacterioferritin): enables, IDA PMID:21574546

Identifier: GO:0020037
Synonyms: haem binding
Parent terms: is a tetrapyrrole binding
